Gene set: cd96
Organism: Homo sapiens
Source: Harmonizome dataset GeneRIF Biological Term Annotations
Set type: biological term
Association: gene-biological term associations from literature-supported statements describing functions of genes
Measurement: association by literature curation
CD96 molecule. The protein encoded by this gene belongs to the immunoglobulin superfamily. It is a type I membrane protein. The protein may play a role in the adhesive interactions of activated T and NK cells during the late phase of the immune response. It may also function in antigen presentation. Alternative splicing occurs at this locus and two transcript variants encoding distinct isoforms have been identified. [provided by RefSeq, Jul 2008] (NCBI Entrez Gene Database, 10225)

Genes (5):
- WT1 (WT1 transcription factor)
- THY1 (Thy-1 cell surface antigen)
- IL3RA (interleukin 3 receptor subunit alpha)
- KIT (KIT proto-oncogene, receptor tyrosine kinase)
- CD96 (CD96 molecule)
